Organism: Caenorhabditis elegans
Source: WormBase phenotype annotations

Genes whose perturbation gives this phenotype (1):
- unc-116 (Kinesin heavy chain): (RNAi) WBPaper00041921

Phenotype: lysosome localization variant
Any variation in the subcellular localization of membrane bound organelles, known as lysosomes, that have an acidic interior and generally act to digest components of the cell, compared to control.
Identifier: WBPhenotype:0002103
Parent terms: is a cell component localization variant
